GO term: heparan sulfate proteoglycan catabolic process
Species: Homo sapiens
Database: Gene Ontology annotations
Description: The chemical reactions and pathways resulting in the breakdown of heparan sulfate proteoglycans, which consist of a core protein linked to a heparan sulfate glycosaminoglycan. The heparan sulfate chain is composed of the repeating disaccharide unit beta-(1,4)-N-acetyl-D-glucosamine-alpha-(1,4)-hexuronic acid, the former being either sulfated or deacetylated on its amino group as well as sulfated on one of its hydroxyl groups, and the latter being a mixture of sulfated and nonsulfated D-glucuronic and L-iduronic acids.
Identifier: GO:0030200
Synonyms: heparan sulfate proteoglycan breakdown; heparan sulfate proteoglycan catabolism; heparan sulfate proteoglycan degradation; heparan sulphate proteoglycan catabolic process; heparan sulphate proteoglycan catabolism
Parent terms: is a proteoglycan catabolic process; is a heparan sulfate proteoglycan metabolic process
Aspect: biological process
Evidence codes: IBA biological aspect of ancestor; IDA direct assay; IEA electronic annotation; IMP mutant phenotype; TAS traceable author statement

Genes annotated directly (12):
- SULF1 (sulfatase 1): involved in, IBA
- SULF2 (sulfatase 2): involved in, IBA
- GNS (glucosamine (N-acetyl)-6-sulfatase): involved in, IDA PMID:15595925; IBA; IEA
- SGSH (N-sulfoglucosamine sulfohydrolase): involved in, IMP PMID:15146460; IBA; IEA
- HPSE (heparanase): involved in, IDA PMID:12213822; IEA
- HGSNAT (heparan-alpha-glucosaminide N-acetyltransferase): involved in, IBA; IEA
- IDUA (alpha-L-iduronidase): involved in, TAS; IEA
- GUSB (glucuronidase beta): involved in, IBA; IEA
- HPSE2 (heparanase 2 (inactive)): involved in, TAS
- GPC1 (glypican 1): involved in, IDA PMID:12732622
- NAGLU (N-acetyl-alpha-glucosaminidase): involved in, TAS; IEA
- IDS (iduronate 2-sulfatase): involved in, IEA

Complexes and other annotated entities (1):
- Heparanase complex: involved in, IDA PMID:12213822
